Organism: Rattus norvegicus
Source: miEAA, MNDR precursor

microRNAs (14):
- rno-mir-223
- rno-mir-133a
- rno-mir-1
- rno-mir-21
- rno-mir-24-2
- rno-mir-20a
- rno-mir-146b
- rno-mir-338
- rno-mir-106b
- rno-mir-206
- rno-mir-155
- rno-mir-145
- rno-mir-142
- rno-mir-146a

microRNA set: Amyotrophic lateral sclerosis
